GO term: peptidyl-histidine dioxygenase activity
Species: Xenopus tropicalis
Database: Gene Ontology annotations
Description: Catalysis of the reaction: L-histidyl-[protein] + 2-oxoglutarate + O2 = (3S)-3-hydroxy-L-histidyl-[protein] + succinate + CO2.
Identifier: GO:0036139
Synonyms: protein-L-histidine (3S)-3-hydroxylase
Parent terms: is a 2-oxoglutarate-dependent dioxygenase activity; is a catalytic activity, acting on a protein
Aspect: molecular function
Evidence codes: IBA biological aspect of ancestor; IEA electronic annotation

Genes annotated directly (3):
- riox1 (ribosomal oxygenase 1): enables, IEA
- riox2 (ribosomal oxygenase 2): enables, IEA
- hif1an (hypoxia inducible factor 1 subunit alpha inhibitor): enables, IBA
